Phenotype: protein/peptide accumulation: increased (glucose)
Species: Saccharomyces cerevisiae S288C
Database: Saccharomyces Genome Database phenotype annotations
Parent terms: is a protein/peptide accumulation: increased

Genes whose perturbation gives this phenotype (1):
- ROD1 (Rod1p): null, classical genetics, glucose induced endocytosis, reduced degradation PMID:22249293
